autosomal recessive nonsyndromic deafness 104
Danio rerio, Alliance of Genome Resources disease annotations

An autosomal recessive nonsyndromic deafness that has material basis in mutation in the FAM65B gene on chromosome 6p22.

Identifier: DOID:0110465
Synonyms: autosomal recessive deafness 104; DEAFNESS, AUTOSOMAL RECESSIVE 104; DFNB104
Parent terms: is a autosomal recessive nonsyndromic deafness
Evidence codes: IEA electronic annotation

Associated genes (1):
- ripor2 (RHO family interacting cell polarization regulator 2): implicated via orthology, IEA based on RIPOR2 (Hsa)
